Organism: Macaca mulatta
Source: Gene Ontology annotations
Aspect: molecular function
Evidence codes: IBA biological aspect of ancestor; IEA electronic annotation

Genes annotated directly (7):
- ACVRL1 (activin A receptor like type 1): enables, IEA
- AMHR2 (anti-Mullerian hormone receptor type 2): enables, IBA
- BMPR2 (bone morphogenetic protein receptor type 2): enables, IBA
- TGFBR1: enables, IEA
- TGFBR2: enables, IEA; IBA
- TGFBR3: enables, IEA; IBA
- TGFBR3L: enables, IBA

Further genes annotated to more specific terms (3):
- BMPR1A (bone morphogenetic protein receptor type 1A)
- BMPR1B (bone morphogenetic protein receptor type 1B)
- ACVR1 (activin A receptor type 1)

GO term: transforming growth factor beta receptor activity
Combining with a transforming growth factor beta (TGFbeta) and transmitting the signal from one side of the membrane to the other to initiate a change in cell activity by catalysis of the reaction: ATP protein serine = ADP + protein serine phosphate, and ATP + protein threonine = ADP + protein threonine phosphate.
Identifier: GO:0005024
Synonyms: TGF-beta receptor activity; TGFbeta receptor activity; TGFbeta-activated receptor activity; TGFbetaR; transforming growth factor beta-activated receptor activity
Parent terms: is a transmembrane receptor protein serine/threonine kinase activity
Child terms with annotated genes: transforming growth factor beta receptor activity, type I (5); transforming growth factor beta receptor activity, type II (2); transforming growth factor beta receptor activity, type III (1)
